Organism: Homo sapiens
Source: Enrichr library InterPro Domains 2019
Set type: genes whose proteins contain a domain or belong to a family
Resource: https://www.ebi.ac.uk/interpro/

Genes (9):
PDGFA, PDGFB, PDGFC, PDGFD, PGF, VEGFA, VEGFB, VEGFC, VEGFD

Gene set: PDGF/VEGF domain
